Organism: Mus musculus
Source: miEAA, miRTarBase mature

microRNAs (2):
- mmu-miR-669h-3p
- mmu-miR-669k-3p

microRNA set: Lclat1
